# Amex_407, allen brain

Organism: Homo sapiens
Source: Human Reference Atlas ASCT+B tables
Organ: allen brain
References: Siletti, Kimberly et al. 2022. "Transcriptomic diversity of cell types across the adult human brain." bioRxiv. https://doi.org/10.1101/2022.10.12.511898; https://doi.org/10.1101/2022.10.12.511898

Gene markers (2):
- LHX9 (LIM homeobox 9)
- PAPPA2 (pappalysin 2)

Located in: gray matter of forebrain
